FH (Homo sapiens): relations recorded in curated interaction databases

FH interacts with ACAA2 (BioGRID) [PMID 31536960]; ACADM (BioGRID) [PMID 31536960]; ACAT2 (BioGRID) [PMID 22863883]; AGR2 (BioGRID) [PMID 30575818]; AHCY (IntAct/BioGRID) [PMID 22863883, 28877994]; AIFM1 (BioGRID) [PMID 31536960]; ALDH1B1 (BioGRID) [PMID 22863883, 31536960]; ALDH2 (BioGRID) [PMID 31536960]; ALDH5A1 (BioGRID) [PMID 26344197]; ALDH9A1 (BioGRID) [PMID 31536960]; ALDOA (BioGRID) [PMID 26344197]; ALDOC (BioGRID) [PMID 26344197]; ANXA11 (BioGRID) [PMID 26344197]; APBB1 (IntAct) [PMID 24284412]; ASB6 (BioGRID) [PMID 22863883]; ASS1 (BioGRID) [PMID 26344197]; ATF2 (IntAct/BioGRID) [PMID 22304920]; ATIC (BioGRID) [PMID 22863883, 31536960]; ATPAF1 (BioGRID) [PMID 31536960]; BIRC3 (BioGRID) [PMID 30948266]; C11orf54 (BioGRID) [PMID 26344197]; CAB39 (BioGRID) [PMID 26344197]; CALD1 (BioGRID) [PMID 22863883]; CAPNS1 (BioGRID) [PMID 31536960]; CBR1 (BioGRID) [PMID 26344197].
FH interacts with CCDC102B (IntAct/BioGRID) [PMID 32296183]; CCDC57 (IntAct/BioGRID) [PMID 32296183]; CCNDBP1 (BioGRID) [PMID 26871637]; CDK2 (BioGRID) [PMID 21319273]; CFTR (IntAct) [PMID 26618866, 36012204]; CLUAP1 (BioGRID) [PMID 29615496]; CMPK1 (BioGRID) [PMID 31536960]; CPOX (BioGRID) [PMID 22939629]; CPS1 (BioGRID) [PMID 22939629]; CRIP1 (BioGRID) [PMID 26344197]; CSTPP1 (IntAct/BioGRID) [PMID 32296183]; CTTN (IntAct) [PMID 28877994]; DAZAP1 (BioGRID) [PMID 26344197]; DBT (BioGRID) [PMID 33961781]; DGCR6 (IntAct/BioGRID) [PMID 32296183]; DHX15 (BioGRID) [PMID 22863883]; DIABLO (BioGRID) [PMID 31536960]; DLD (BioGRID) [PMID 26344197]; E2F4 (BioGRID) [PMID 35253629]; ECHS1 (BioGRID) [PMID 31536960]; EIF6 (IntAct) [PMID 17353931]; ENO1 (BioGRID) [PMID 26344197]; ETHE1 (BioGRID) [PMID 31536960]; EXOSC5 (IntAct/BioGRID) [PMID 32296183]; EZH2 (BioGRID) [PMID 36517590].
FH interacts with EZR (BioGRID) [PMID 22863883]; FAHD2A (BioGRID) [PMID 26344197]; FDXR (BioGRID) [PMID 31536960]; FGD5 (BioGRID) [PMID 33762435]; FNDC3A (BioGRID) [PMID 32963011]; GDI2 (BioGRID) [PMID 26344197]; GLOD4 (BioGRID) [PMID 26344197]; GNPDA1 (BioGRID) [PMID 26344197]; GNPDA2 (BioGRID) [PMID 26344197]; GNPNAT1 (BioGRID) [PMID 26344197]; GOT1 (BioGRID) [PMID 26344197]; GPD1 (BioGRID) [PMID 26344197]; GPD1L (BioGRID) [PMID 26344197]; GPI (BioGRID) [PMID 26344197]; GRB2 (IntAct/BioGRID) [PMID 18230642, 18624398]; GRPEL1 (BioGRID) [PMID 31536960]; H2AC12 (IntAct/DIP/BioGRID) [PMID 26237645]; H2AX (BioGRID) [PMID 26237645]; H2AZ1 (IntAct/DIP/BioGRID) [PMID 22863883, 26237645]; H2AZ2 (BioGRID) [PMID 22863883]; H2BC10 (IntAct/DIP/BioGRID) [PMID 26237645]; H2BC3 (IntAct/DIP/BioGRID) [PMID 26237645]; H2BC4 (IntAct/DIP/BioGRID) [PMID 26237645]; H2BC6 (IntAct/DIP/BioGRID) [PMID 26237645]; H2BC7 (IntAct/DIP/BioGRID) [PMID 26237645].
FH interacts with H2BC8 (IntAct/DIP/BioGRID) [PMID 26237645]; H3-3A (IntAct/DIP/BioGRID) [PMID 26237645]; H3-3B (IntAct/DIP/BioGRID) [PMID 26237645]; H4C1 (IntAct/DIP/BioGRID) [PMID 26237645]; H4C11 (IntAct/DIP/BioGRID) [PMID 26237645]; H4C12 (IntAct/DIP/BioGRID) [PMID 26237645]; H4C13 (IntAct/DIP/BioGRID) [PMID 26237645]; H4C14 (IntAct/DIP/BioGRID) [PMID 26237645]; H4C15 (IntAct/DIP/BioGRID) [PMID 26237645]; H4C16 (IntAct/DIP/BioGRID) [PMID 26237645]; H4C2 (IntAct/DIP/BioGRID) [PMID 26237645]; H4C3 (IntAct/DIP/BioGRID) [PMID 26237645]; H4C4 (IntAct/DIP/BioGRID) [PMID 26237645]; H4C5 (IntAct/DIP/BioGRID) [PMID 26237645]; H4C6 (IntAct/DIP/BioGRID) [PMID 26237645]; H4C8 (IntAct/DIP/BioGRID) [PMID 26237645]; H4C9 (IntAct/DIP/BioGRID) [PMID 26237645]; HAPSTR1 (BioGRID) [PMID 35776542]; HEXA (BioGRID) [PMID 31536960]; HEXB (BioGRID) [PMID 22863883]; HIBCH (BioGRID) [PMID 26344197]; HMOX2 (BioGRID) [PMID 31536960]; HNF1A (BIND) [PMID 14988562]; HNF4A (BIND) [PMID 14988562]; HSPA8 (BioGRID) [PMID 32687490, 36866961].
FH interacts with IARS2 (BioGRID) [PMID 31536960]; IKBKE (IntAct) [PMID 17353931]; IQCB1 (IntAct/BioGRID) [PMID 21565611]; ISOC2 (BioGRID) [PMID 26344197]; KLHL6 (IntAct/BioGRID) [PMID 32296183]; KYNU (BioGRID) [PMID 26344197]; LAMP2 (BioGRID) [PMID 36866961]; LDHA (BioGRID) [PMID 26344197]; LDHB (BioGRID) [PMID 26344197, 31536960]; LMNB2 (IntAct/BioGRID) [PMID 32296183]; LRRK2 (IntAct) [PMID 31046837]; MAEL (BioGRID) [PMID 36866961]; MAPT (IntAct) [PMID 35063084]; MDH2 (BioGRID/HPRD) [PMID 2759092]; MMP20 (BioGRID) [PMID 31536960]; MSN (BioGRID) [PMID 22863883]; MTRR (BioGRID) [PMID 22863883]; NANS (BioGRID) [PMID 26344197]; NAPA (IntAct) [PMID 28877994]; NAPG (IntAct) [PMID 28877994]; NDUFV1 (BioGRID) [PMID 26344197]; NR2C2 (BioGRID) [PMID 30463901]; NSFL1C (BioGRID) [PMID 22863883]; OGFOD1 (BioGRID) [PMID 22863883]; OGT (BioGRID) [PMID 32994395].
FH interacts with OXCT1 (BioGRID) [PMID 26344197, 31536960]; PAFAH1B1 (BioGRID) [PMID 22863883]; PAFAH2 (BioGRID) [PMID 31536960]; PAPSS1 (BioGRID) [PMID 22863883]; PGD (BioGRID) [PMID 31536960]; PGK1 (BioGRID) [PMID 26344197]; PGM1 (BioGRID) [PMID 22939629]; PHGDH (IntAct) [PMID 28877994]; PIM1 (IntAct/BioGRID) [PMID 25416956]; PIR (BioGRID) [PMID 26344197]; PKM (BioGRID) [PMID 26344197]; PLEKHA4 (BioGRID) [PMID 31091453]; PLEKHA7 (IntAct) [PMID 28877994]; PNPO (BioGRID) [PMID 26344197]; POLR1C (IntAct/BioGRID) [PMID 32296183]; PRKAB1 (IntAct) [PMID 17353931]; PRKDC (BioGRID) [PMID 26237645]; PRKN (BioGRID) [PMID 35256949, 35509820]; PRMT1 (BioGRID) [PMID 34728620]; PSAT1 (BioGRID) [PMID 22939629]; PSMD5 (BioGRID) [PMID 26344197]; PTGR1 (BioGRID) [PMID 26344197]; PTMA (BioGRID) [PMID 22863883]; PYGB (BioGRID) [PMID 22863883]; PYGL (BioGRID) [PMID 22863883].
FH interacts with QNG1 (BioGRID) [PMID 26344197]; RAD23A (BioGRID) [PMID 31536960]; RPGRIP1L (IntAct/BioGRID) [PMID 26638075]; RPN1 (IntAct) [PMID 28877994]; RPRD1B (IntAct) [PMID 28877994]; RPSA (IntAct) [PMID 28877994]; RRBP1 (IntAct) [PMID 28877994]; RSPRY1 (IntAct) [PMID 28877994]; SAE1 (IntAct/BioGRID) [PMID 30021884]; SAFB (IntAct) [PMID 28877994]; SAT1 (IntAct/BioGRID) [PMID 32296183]; SDC4 (IntAct) [PMID 28877994]; SEC13 (IntAct) [PMID 28877994]; SEC23A (IntAct) [PMID 28877994]; SEC23B (IntAct) [PMID 28877994]; SEC24C (IntAct) [PMID 28877994]; SEH1L (IntAct) [PMID 28877994]; SEMA7A (IntAct) [PMID 28877994]; SEPHS1 (IntAct) [PMID 28877994]; SEPTIN2 (IntAct) [PMID 28877994]; SEPTIN7 (IntAct) [PMID 28877994]; SERPINH1 (IntAct) [PMID 28877994]; SET (IntAct) [PMID 28877994]; SETD1A (IntAct) [PMID 28877994]; SF1 (IntAct) [PMID 28877994].
FH interacts with SFPQ (IntAct) [PMID 28877994]; SGF29 (IntAct) [PMID 28877994]; SGTA (IntAct) [PMID 28877994]; SH3BGRL3 (BioGRID) [PMID 31536960]; SH3GL1 (IntAct) [PMID 28877994]; SH3KBP1 (IntAct) [PMID 28877994]; SHKBP1 (IntAct) [PMID 28877994]; SIPA1L3 (IntAct) [PMID 28877994]; SIRT7 (BioGRID) [PMID 22586326]; SLBP (IntAct) [PMID 28877994]; SMN1 (IntAct) [PMID 28877994]; SMN2 (IntAct) [PMID 28877994]; SMTN (IntAct) [PMID 28877994]; SNRNP70 (IntAct) [PMID 28877994]; SNW1 (IntAct) [PMID 28877994]; SNX9 (IntAct) [PMID 28877994]; SOD2 (BioGRID) [PMID 26344197]; SORBS1 (IntAct) [PMID 28877994]; SORBS2 (IntAct) [PMID 28877994]; SPARC (BioGRID) [PMID 31536960]; SPINT1 (IntAct) [PMID 28877994]; SPTAN1 (IntAct) [PMID 28877994]; SPTBN1 (IntAct) [PMID 28877994]; SQSTM1 (IntAct) [PMID 28877994]; SRC (IntAct) [PMID 28877994].
FH interacts with SRRM2 (IntAct) [PMID 28877994]; SRRT (IntAct) [PMID 28877994]; SSBP1 (BioGRID) [PMID 31536960]; SSR1 (IntAct) [PMID 28877994]; STOML2 (IntAct) [PMID 28877994]; STON2 (IntAct) [PMID 28877994]; SUCLA2 (BioGRID) [PMID 31536960]; SUCLG1 (BioGRID) [PMID 31536960]; SUCLG2 (BioGRID) [PMID 31536960]; TATDN1 (BioGRID) [PMID 22863883]; TENT5C (BioGRID) [PMID 32963011]; TEX101 (IntAct/BioGRID) [PMID 30097533]; TKT (BioGRID) [PMID 26344197]; TNIP1 (BioGRID) [PMID 36898370]; TNPO2 (IntAct/BioGRID) [PMID 32296183]; TRIM67 (BioGRID) [PMID 36215168]; TRIP4 (BioGRID) [PMID 27684187]; TTC19 (IntAct/BioGRID) [PMID 32296183]; UBA1 (BioGRID) [PMID 22863883, 31536960]; UBE2N (BioGRID) [PMID 26344197]; UBR7 (BioGRID) [PMID 22863883]; UCHL1 (BioGRID) [PMID 31536960]; VBP1 (BioGRID) [PMID 31536960]; WDFY1 (BioGRID) [PMID 26344197]; XPNPEP1 (BioGRID) [PMID 22863883].
FH interacts with YARS2 (BioGRID) [PMID 31536960]; YWHAB (BioGRID) [PMID 31536960]; YWHAE (BioGRID) [PMID 31536960]; YWHAG (BioGRID) [PMID 31536960]; YWHAZ (BioGRID) [PMID 31536960]; ZDHHC5 (IntAct) [PMID 31402609]; ZRANB1 (BioGRID) [PMID 35944360].